TIAM1 (Homo sapiens): relations recorded in MSigDB transcription factor motif sets

TIAM1 has its expression controlled by ATP12A; EBF2; FOXC1; FOXF2; FOXO4; HIF1A; LEF1; MAF; MEIS1; SOX9; SPZ1; SRY; TCF3; TFDP1.